# PCSK9-AnxA2 complex

Organism: Macaca mulatta
Source: Gene Ontology annotations
Aspect: cellular component
Evidence codes: IEA electronic annotation

A protein complex consisting of the serine protease PCSK9 (proprotein convertase subtilisin/kexin-9) and annexin A2 (AnxA2).

Genes annotated directly (2):
- ANXA2 (annexin A2): part of, IEA
- PCSK9 (proprotein convertase subtilisin/kexin type 9): part of, IEA

Identifier: GO:1990667
Synonyms: PCSK9-Annexin A2 complex; PCSK9.AnxA2 complex; PCSK9:ANXA2 complex
Parent terms: is a protein-containing complex
